Organism: Sus scrofa
Source: Gene Ontology annotations
Aspect: biological process
Evidence codes: IBA biological aspect of ancestor; IEA electronic annotation; ISS sequence or structural similarity

Genes annotated directly (3):
- C5H12orf57 (chromosome 5 C12orf57 homolog): involved in, IBA; IEA
- RAB3A (RAB3A, member RAS oncogene family): involved in, ISS
- STK36 (serine/threonine kinase 36): involved in, IEA

Further genes annotated to more specific terms (2):
- VPS54 (VPS54 subunit of GARP complex)
- JAK2 (Janus kinase 2)

GO term: post-embryonic development
The process whose specific outcome is the progression of the organism over time, from the completion of embryonic development to the mature structure. See embryonic development.
Identifier: GO:0009791
Parent terms: is a multicellular organismal process; part of multicellular organism development
Child terms with annotated genes: post-embryonic animal morphogenesis (1); post-embryonic hemopoiesis (1)
